# bile acid transmembrane transporter activity

Organism: Mus musculus
Source: Gene Ontology annotations
Aspect: molecular function
Evidence codes: IBA biological aspect of ancestor; IDA direct assay; IEA electronic annotation; IMP mutant phenotype; IPI physical interaction; ISO sequence orthology; ISS sequence or structural similarity

Enables the transfer of bile acid from one side of a membrane to the other. Bile acids are any of a group of steroid carboxylic acids occurring in bile, where they are present as the sodium salts of their amides with glycine or taurine.

Genes annotated directly (12):
- Abcb11 (ATP-binding cassette, sub-family B member 11): enables, IMP PMID:20398791; ISS; ISO; IEA
- Ceacam1 (CEA cell adhesion molecule 1): enables, ISS; ISO
- Ceacam2 (CEA cell adhesion molecule 2): enables, ISO
- Slc10a1 (solute carrier family 10 (sodium/bile acid cotransporter family), member 1): enables, ISO
- Slc10a7 (solute carrier family 10 (sodium/bile acid cotransporter family), member 7): enables, ISS
- Slc51a (solute carrier family 51, alpha subunit): contributes to, IDA PMID:22535958; IEA; ISO | enables, IPI with Slc51b (occurs in kidney epithelium) PMID:16317684
- Slc51b (solute carrier family 51, beta subunit): contributes to, IDA PMID:22535958; IEA; ISO | enables, IPI with Slc51a (occurs in kidney epithelium) PMID:16317684
- Slco1a4 (solute carrier organic anion transporter family, member 1a4): enables, IBA; ISO
- Slco1a5 (solute carrier organic anion transporter family, member 1a5): enables, IBA; ISO; ISO PMID:11093941
- Slco1b2 (solute carrier organic anion transporter family, member 1b2): enables, IBA; ISO; IEA
- Slco1c1 (solute carrier organic anion transporter family, member 1c1): enables, IBA; ISO
- Slco2b1 (solute carrier organic anion transporter family, member 2b1): enables, ISO

Genes annotated directly: enables, IBA (4):
- Slco1a6 (solute carrier organic anion transporter family, member 1a6)
- Slco1a7 (solute carrier organic anion transporter family, member 1a7)
- Slco1a8 (solute carrier organic anion transporter family, member 1a8)
- Slco1a1 (solute carrier organic anion transporter family, member 1a1)

Further genes annotated to more specific terms (7):
- Slc10a4 (solute carrier family 10 (sodium/bile acid cotransporter family), member 4)
- Slc10a6 (solute carrier family 10 (sodium/bile acid cotransporter family), member 6)
- Abcc4 (ATP-binding cassette, sub-family C member 4)
- Abcc3 (ATP-binding cassette, sub-family C member 3)
- Slc10a5 (solute carrier family 10 (sodium/bile acid cotransporter family), member 5)
- Slc10a2 (solute carrier family 10, member 2)
- Slc10a3 (solute carrier family 10 (sodium/bile acid cotransporter family), member 3)

Identifier: GO:0015125
Parent terms: is a carboxylic acid transmembrane transporter activity; is a lipid transmembrane transporter activity
Child terms with annotated genes: bile acid:sodium symporter activity (6); canalicular bile acid transmembrane transporter activity (1); ABC-type bile acid transporter activity (3)
